# female meiosis I

Organism: Xenopus tropicalis
Source: Gene Ontology annotations
Aspect: biological process
Evidence codes: IBA biological aspect of ancestor

The cell cycle process in which the first meiotic division occurs in the female germline.

Genes annotated directly: involved in, IBA (4):
LOC100488959 LOC100496184 meioc.2 trmt9bl

Further genes annotated to more specific terms (1):
- ndc80 (NDC80 kinetochore complex component)

Identifier: GO:0007144
Synonyms: female meiosis I nuclear division
Parent terms: is a meiosis I; is a female meiotic nuclear division
Child terms with annotated genes: spindle assembly involved in female meiosis I (1)
